Structure: pontomedullary hindbrain
Species: Mus musculus
Database: Alliance of Genome Resources curated wild-type expression
Identifier: EMAPA:38326
Parent terms: part of hindbrain
Aspect: anatomical structure

Genes expressed here (1):
- Dmrtb1 (DMRT-like family B with proline-rich C-terminal, 1): (TS28, RNA in situ) PMID:41630050
